GO term: positive regulation of sporulation
Species: Schizosaccharomyces pombe
Database: Gene Ontology annotations
Description: Any process that activates, maintains or increases the frequency, rate or extent of sporulation, the process whose specific outcome is the progression of a spore over time, from its initiation to the mature structure.
Identifier: GO:0043938
Parent terms: is a regulation of sporulation; is a positive regulation of developmental process
Regulates: positively regulates sporulation
Child terms with annotated genes: positive regulation of sporulation resulting in formation of a cellular spore (1)
Aspect: biological process
Evidence codes: IMP mutant phenotype

Genes annotated directly (1):
- dma1 (mitotic spindle checkpoint ubiquitin ligase Dma1): involved in, IMP PMID:20980623
